# positive regulation of erythrocyte differentiation

Organism: Homo sapiens
Source: miEAA, miRPathDB GO Biological process mature

microRNAs (11):
hsa-miR-1179, hsa-miR-125b-5p, hsa-miR-145-5p, hsa-miR-146a-5p, hsa-miR-153-3p, hsa-miR-155-5p, hsa-miR-199a-5p, hsa-miR-221-3p, hsa-miR-223-3p, hsa-miR-4328, hsa-miR-9-5p
